# PMC3077564__F3

Organism: Homo sapiens
Source: Harmonizome dataset PFOCR Pathway Figure Associations 2023
Set type: pathway

Activation of glia and neurons in the dorsal horn of the spinal cord after peripheral injury (Pathway Figure Optical Character Recognition, )

Genes (9):
- BDNF (brain derived neurotrophic factor)
- CCL2 (C-C motif chemokine ligand 2)
- CCR2 (C-C motif chemokine receptor 2)
- CX3CR1 (C-X3-C motif chemokine receptor 1)
- ERBB2 (erb-b2 receptor tyrosine kinase 2)
- GRK2 (G protein-coupled receptor kinase 2)
- MMP2 (matrix metallopeptidase 2)
- MMP9 (matrix metallopeptidase 9)
- NRG1 (neuregulin 1)

Study: PMC3077564
Link: https://pfocr.wikipathways.org/figures/PMC3077564__F3.html
